pharynx
Homo sapiens, Harmonizome dataset GeneRIF Biological Term Annotations

Swollen region of the anterior foregut, posterior to the mouth and anterior to the liver; its walls form the jaws and gills. Kimmel et al, 1995.. The part of the vertebrate alimentary canal between the cavity of the mouth and the esophagus.nThe pharynx of Nematodes is an efficient pump and forces food into the intestines.|The part of the stomodeum between the mouth and the oesophagus. (Experimental Factor Ontology, EFO_0000836)

Set type: biological term
Association: gene-biological term associations from literature-supported statements describing functions of genes
Measurement: association by literature curation

Genes (14):
- APP (amyloid beta precursor protein)
- CDKN2A (cyclin dependent kinase inhibitor 2A)
- GPR87 (G protein-coupled receptor 87)
- IL1B (interleukin 1 beta)
- P2RX3 (purinergic receptor P2X 3)
- PSEN1 (presenilin 1)
- PSEN2 (presenilin 2)
- PVALB (parvalbumin)
- STK11 (serine/threonine kinase 11)
- TLR3 (toll like receptor 3)
- TP53 (tumor protein p53)
- TRPV1 (transient receptor potential cation channel subfamily V member 1)
- TRPV2 (transient receptor potential cation channel subfamily V member 2)
- TUSC3 (tumor suppressor candidate 3)
